increased vascular smooth muscle cell proliferation
Mus musculus, Mouse Genome Informatics, Mammalian Phenotype annotations of single-gene genotypes

increase in the expansion rate of any vascular smooth muscle cell population by cell division

Identifier: MP:0031510
Synonyms: elevated vascular smooth muscle cell proliferation; elevated VSMC proliferation; increased VSMC proliferation
Parent terms: is a increased cell proliferation; is a abnormal vascular smooth muscle cell proliferation

Genes whose perturbation gives this phenotype (7):
- F3 (coagulation factor III, tissue factor): F3<tm1.1Dwr>/F3<tm1.1Dwr> PMID:16020755
- Hmox1 (heme oxygenase 1): Hmox1<tm1Mlee>/Hmox1<tm1Mlee> PMID:11385506
- Ada (adenosine deaminase): Ada<tm1Mw>/Ada<tm1Mw> PMID:23855769
- Tbx1 (T-box 1): Tbx1<tm1Bld>/Tbx1<+> PMID:23011393
- Myh11 (myosin, heavy polypeptide 11, smooth muscle): Myh11<tm1.1Dmmz>/Myh11<tm1.1Dmmz> PMID:22511748
- Ccn3 (cellular communication network factor 3): Ccn3<tm1Hko>/Ccn3<tm1Hko> PMID:20139355
- Efemp2 (epidermal growth factor-containing fibulin-like extracellular matrix protein 2): Efemp2<tm1.2Hiya>/Efemp2<tm1.2Hiya> PMID:20019329
